negative regulation of intrinsic apoptotic signaling pathway (GO:2001243)
Danio rerio, FishEnrichr library GO Biological Process 2018

Set type: genes annotated to a Gene Ontology biological process

Genes (17):
- rnf2 (ring finger protein 2)
- mcl1a (MCL1 apoptosis regulator, BCL2 family member a)
- nme5 (NME/NM23 family member 5)
- src (SRC proto-oncogene, non-receptor tyrosine kinase)
- bcl2a (BCL2 apoptosis regulator a)
- vax1 (ventral anterior homeobox 1)
- mcl1b (MCL1 apoptosis regulator, BCL2 family member b)
- bcor (BCL6 corepressor)
- mdm2 (MDM2 proto-oncogene)
- ppifb (peptidylprolyl isomerase Fb)
- bcl2l1 (BCL2 like 1)
- vax2 (ventral anterior homeobox 2)
- bcl6aa (BCL6 transcription repressor aa)
- hyou1 (hypoxia up-regulated 1)
- cerkl (CERK like autophagy regulator)
- bco2l (beta-carotene 15, 15-dioxygenase 2, like)
- bcl2b (BCL2 apoptosis regulator b)
